Organism: Homo sapiens
Source: Harmonizome dataset CCLE Cell Line Gene CNV Profiles
Set type: cell line
Association: gene-cell line associations by copy number variation of gene across cell lines
Measurement: copy number variation by microarray

High copy number (398):
AIG1, CBLN1, C16orf78, CNEP1R1, HEATR3, RASAL2, SALL1, ADCY7, BRD7, N4BP1, LINC00919, LINC02911, ZNF423, LONP2, SIAH1, LOC100507577, NKD1, SNX20, NOD2, CYLD, TENT4B, CLEC18B, OR2T10, ABCC11, ABCC12,
LHFPL3, LOC283922, OR2L1P, OR2AK2, OR2L5, MMP2, IRX6, OR2L3, OR2L2, OR2T4, OR2M1P, OR2T12, OR2T33, OR14C36, OR2M7, OR2M2, OR2M3, OR2M4, OR2M5, OR2T5, CDH8, CNTLN, OR2T6, CDH11, LPCAT2,
CAPNS2, CASC16, OR2G6, OR2L8, OR2T8, GNAO1-AS1, LOC283856, OR2T1, IRX3, TTC39B, CER1, LOC389705, LINC00922, MIR3935, LINC00583, OR2T3, TYRP1, LURAP1L, CES1P2, SLC6A2, LOC643802, AKTIP, IFNE, MIR31, CCDC102A,
COQ9, POLR2C, DOK4, CCL17, CIAPIN1, CCL22, CX3CL1, TOX3, ADGRG5, CPNE2, SLC12A3, CETP, HERPUD1, NLRC5, KIFC3, IFNW1, IFNA4, IFNA7, IFNA14, IFNA21, IFNA17, IFNA5, KLHL9, IFNA6, MPDZ,
IFNA13, IFNA2, IFNA8, IFNA1, FREM1, IFNB1, IFNA22P, CCDC171, OR2L13, PSIP1, SNAPC3, MIR31HG, IRX5, CRNDE, MT1F, MT1B, MT1H, MT1G, MT1X, MT1IP, MT3, MT4, NUDT21, BBS2, AMFR,
OGFOD1, MT2A, MT1L, MT1M, MT1E, MT1A, MT1JP, MT1DP, NFIB, CES5A, KATNB1, DRC7, BNC2, RPGRIP1L, PSME3IP1, ADGRG3, RSPRY1, ARL2BP, ADGRG1, USB1, MMP15, ZNF319, CFAP263, IFNA16, SPMIP8,
CFAP20, MIR138-2, CNGB1, ZDHHC21, NUP93, SETD6, NDRG4, GINS3, SNORA46, SNORA50A, SLC38A7, GOT2, LINC01235, HACD4, GNAO1, PLLP, PRSS54, IFNA10, CSNK2A2, FTO, APOOP5, CNOT1, LINC01242, PTEN, CHD9,
MIR548W, RPS6, ACER2, FOCAD, PLIN2, RRAGA, SCARNA8, HAUS6, MIR4474, MIR491, MIR4473, MLLT3, SLC24A2, MIR3680-1, MIR3680-2, SAXO1, DENND4C, OR2T2, MIR3152, ADAMTSL1, CMTR2, DUSP22, ZNF19, CHST4, TAT,
PMFBP1, MARVELD3, ZNF821, ATXN1L, IST1, DHODH, PHLPP2, SNORA70D, PKD1L3, SNORD71, AP1G1, CALB2, SH3GL2, ZNF23, HPR, HP, TXNL4B, DHX38, DMRT2, DMRT3, SNTB2, FCSK, ZFHX3, MTSS2, DMRT1,
UTP4, MIR140, VPS4A, COG8, TMED6, NIP7, PDF, DDX19A, ST3GAL2, LOC100506172, VAC14-AS1, IL34, VAC14, HCCAT5, INSL6, TERF2, DMAC1, TMEM208, FBXL9P, CYB5B, LOC100506083, PSMD7, DDX19B, AARS1, MIR1538,
KCNV2, ENKD1, C16orf86, GFOD2, ZFP90, PUM3, SLC12A4, DPEP3, DPEP2, DDX28, CTRL, NOB1, NQO1, CES4A, CDH3, MATCAP1, FBXL8, HSF4, NOL3, EXOC3L1, EXOSC6, E2F4, ELMO3, B3GNT9, TRADD,
MIR328, PHAF1, CES2, CHTF8, HAS3, WWP2, CES3, PDP2, CA7, VLDLR, VLDLR-AS1, CIAO2B, RRAD, CDH16, NFAT5, AGRP, RIPOR1, INSL4, MIR101-2, RCL1, ACD, PARD6A, AK3, CARMIL2, CTCF,
CDC37L1, PLPP6, SPATA6L, TANGO6, DUS2, THAP11, NRN1L, NUTF2, EDC4, PSKH1, LCAT, PSMB10, RLN1, CENPT, TSNAXIP1, CDH1, CBFB, SLC1A1, SLC9A5, FHOD1, PLEKHG4, UHRF2, IL33, NAE1, SLC7A6OS,
PLA2G15, SLC7A6, SMPD3, NFATC3, ESRP2, PRMT7, ZBTB5, HSD11B2, LINC00920, CDH5, GLIS3-AS1, GRHPR, RANBP10, TPD52L3, KCTD19, TK2, CMTM2, CMTM3, CKLF, CMTM1, CKLF-CMTM1, SMARCA2, SMG1P7, MIR4665, RANBP6,
SYCE1L, EBLN3P, TPPP3, ZDHHC1, ATP6V0D1, PLGRKT, BEAN1, SNORD111, MLANA, ERMP1, BRD10, SNORD111B, COG4, SF3B3, RBL2, MIR4476, CLEC18A, ZCCHC7, CD274, LRRC36, FOXD4, RFX3, GLG1, DOCK8-AS1, TERB1,
ZNG1A, GABARAPL2, ADAT1, TMEM170A, GLDC, CHST6, GLIS3, PDCD1LG2, MIR4719, CTRB2, RLN2, POLR1E, RIC1, MRPS23, TERF2IP, CMTM4, DYNC1LI2, KARS1, KDM4C, CUEDC1, AQP7, SRSF1, VEZF1

Low copy number (429):
PFDN1, LINC00578, LRFN2, PARN, EFCAB11, ATAD5, USP31, SLC37A1, LINC00304, ATG3, PYROXD1, LTO1, FGF19, CCND1, MIR137HG, MAML3, CEP72, TNFRSF21, TEK, ITGBL1, PTN, FGF4, MYEOV, CDH13, BASP1-AS1,
ZDHHC11, MIR93, MIR106B, MIR25, DCLK1, FGF3, BASP1, LOC401177, CRACR2A, GARIN6, LINC00333, ZNF622, RGS13, RGS1, RAB6B, MCM7, MIR548K, CTTN, PPFIA1, FADD, MIAT, RGS2, ANO1, CLDN14, ZNF592,
OTULINL, LOC100130744, PTPRM, MIR4637, ANKH, CD48, SNORA14B, TOMM20, GDNF, OTULIN, PRLR, KLHL36, TENM2, RSU1, NUP155, LOC153684, LOC100132356, ANXA2R, PAIP1, PTGER4, TTC33, SHANK2-AS1, RPL37, SNORD72, LOC100506548,
WFDC1, RANBP3L, SKP2, LMBRD2, MIR580, REXO6P, DNAH5, DNAJC21, BRIX1, RAD1, EGFLAM-AS4, CAPSL, IL7R, MIR3650, LIFR, CCL28, HMGCS1, NIM1K, TMEM267, C5orf34, LOC646719, FOXC2, FLJ30679, MTHFSD, HSBP1,
MIR1910, CLMB, MLYCD, RICTOR, TNFAIP8, GINS2, MIR3664, MROH2B, SELENOP, HSDL1, DNAAF1, LOC648987, NNT, CIBAR2, ZDHHC7, OSMR, NADK2, TTC23L, AGXT2, MEAK7, COTL1, SLC1A3, MIR5093, FOXL1, IL17C,
MVD, CYBA, FAM86C1P, CPLANE1, MRPS30, SNAI3, FLJ42102, DHCR7, CCDC152, AMACR, C1QTNF3, RXFP3, KCNG4, ZBTB35, DAB2, LOC400548, PRKAA1, FOXF1, LOC146513, NELL2, LINC00917, DPYD, MIR5189, UGT3A2, ZFPM1,
TARS1, MTMR12, MIR4279, C5orf22, EMC8, NUBPL, SDR42E1, GOLPH3, RIMOC1, FBXO4, MAP1LC3B, LINC00311, LOC727710, GHR, WDR70, MIR3182, KRTAP5-9, KRTAP5-8, KRTAP5-11, KRTAP5-10, KRTAP5-7, ACSF3, NADSYN1, EGFLAM, TYW1,
LOC100129216, PCSK5, MBTPS1, GSE1, MAF, CRISPLD2, CARD6, KIAA0513, FYB1, DYNLRB2, NIPBL, ZNF469, LAMTOR1, FOLR3, MIR3165, LOC340113, SUB1, OXCT1, HSD17B2, C16orf95, LOC100129617, FOLR1, INPPL1, PHOX2A, FOLR2,
CDT1, APRT, MIR139, OSGIN1, IL18BP, RNF121, LOC100133315, NECAB2, SNAI3-AS1, FENDRR, LRRTM4, FGF10, UGT3A1, GOLGA8B, LMTK1, DROSHA, MIR4696, SPEF2, LIPT2, NPR3, USP10, ZFR, ZC3H18, TPBGL, MIR326,
SNORD15A, SNORD15B, KLHL35, RPS3, PABPN1L, TRAPPC2L, PRAMEF1, STARD10, ARAP1, MIR4692, PDE2A, CLPB, FAM86DP, MIR4720, ATG16L2, RNF166, OR2AT4, LOC400558, CDH15, SLC22A31, SPATA2L, ZNF276, SPATA33, VPS9D1-AS1, VPS9D1,
CHMP1A, CDK10, C9, KCNE3, DPEP1, LRTOMT, ANAPC15, SLCO2B1, POLD3, NUMA1, RNF169, ARRB1, SERPINH1, GDPD5, MOGAT2, PLCXD3, ZCCHC14, JPH3, CENPN, CMC2, MIR876, CA5A, GOLGA8DP, UCP2, UCP3,
DNAJB13, COA4, MRPL48, GAN, COX4I1, P4HA3, PGM2L1, LOC283214, SPCS2, SNORD68, CHRDL2, KCTD21, ATMIN, DGAT2, FANCA, MAP6, KCTD14, GCSH, THAP12, CLNS1A, HCN1, OMP, MIR873, SPOCK1, P2RY6,
RELT, SLC7A5, AAMDC, INTS4, FAM168A, WNT11, NEU3, BCO1, C1QTNF3-AMACR, PLEKHB1, DHRS4L2, PPME1, ZNF778, GDPD4, PRAMEF11, XRRA1, KLHDC4, SPG7, THRSP, NDUFC2, NDUFC2-KCTD14, ALG8, MYO10, AQP11, RSF1,
B3GNT6, C6, ARHGEF17, P2RY2, FSTL5, SLC38A8, C16orf46, C2CD3, PAAF1, TAF1C, LRRC4C, CDH6, TSKU, CPNE7, MYO7A, MPHOSPH6, CNTN5, CAPN5, FCHSD2, EMSY, GALNS, SLC45A2, RAB6A, LSP1P3, LOC100287036,
MC1R, SPIRE2, TUBB3, CENPBD1P, TCF25, DEF8, GOLGA8A, ST8SIA1, CBFA2T3, GUCY2EP, PRDM7, GAB2, DEFB108B, TRIO, ADARB2, LRRC32, PURPL, UVRAG, PRDM9, NARS2, USP35, AFG3L1P, PAK1, ATP2C2, CDH9,
ACER3, PDZD2, URAHP, GAS8-AS1, DRC4, HNRNPCL1, LOC649330, C7, PMCHL1, LOC340107, PRAMEF2, RETREG1, RPL13, STAG3L4, DBNDD1, PLCG2, PMS2P4, MIR4722, SHANK2, AGMO, IFNK, C9orf72, LRRC19, EQTN, MOB3B,
SNORA22, CCT6A2P, SOX5, GUSB, VKORC1L1, ADAMTS12, EGFEM1P, LINC00174, ZNF92, BANP, TMEM248, SBDS, LOC493754, PLAA, MIR548AE2, GTF2IRD1P1, RABGEF1, CRCP, ASL, UPK3BL1, POLR2J2, AGAP1, CTU2, ANKS1B, KCTD7,
IFT74, CAAP1, RASA4, MARCHF11

Set: S117
